physostigmine
Homo sapiens, Probes & Drugs

Targets (4):
- ACHE (acetylcholinesterase (Yt blood group)): biochemical pActivity 7.55
- BCHE (butyrylcholinesterase): biochemical pActivity 7.64
- FBXO3 (F-box protein 3): biochemical pActivity 4.3
- KDM4E (lysine demethylase 4E): biochemical pActivity 4.45
